SUMO ligase complex
Homo sapiens, Gene Ontology annotations

A protein ligase complex that enables protein sumoylation. Consists of a SUMO-protein transferase and other proteins that may confer substrate specificity of the complex.

Identifier: GO:0106068
Synonyms: SUMO transferase complex; SUMO-protein ligase complex; Sumoylation complex
Parent terms: is a transferase complex
Child terms with annotated genes: Smc5-Smc6 complex (9)
Aspect: cellular component
Evidence codes: IDA direct assay; IEA electronic annotation; IPI physical interaction

Genes annotated directly (4):
- RANBP2 (RAN binding protein 2): part of, IPI PMID:22194619
- RANGAP1 (Ran GTPase activating protein 1): part of, IPI PMID:22194619
- SUMO4 (small ubiquitin like modifier 4): part of, IDA PMID:16236267
- UBE2I (ubiquitin conjugating enzyme E2 I): part of, IPI PMID:22194619; IEA

Further genes annotated to more specific terms (9):
EID3, NSMCE1, NSMCE2, NSMCE3, NSMCE4A, SLF1, SLF2, SMC5, SMC6
